Relations of Homo sapiens H4C1 in curated interaction databases, through Pathway Commons (part 3 of 3)

H4C1 interacts with RIF1 (BioGRID) [PMID 27248496, 30804502]; RIN3 (IntAct/BioGRID) [PMID 32552912]; RING1 (BioGRID) [PMID 30804502]; RIOK1 (BIND/BioGRID) [PMID 15688035, 21081503]; RMI1 (BioGRID) [PMID 30804502]; RMI2 (BioGRID) [PMID 30804502]; RNF113A (BioGRID) [PMID 35819319]; RNF123 (BioGRID) [PMID 29676528]; RNF168 (BioGRID) [PMID 30804502]; RNF169 (BioGRID) [PMID 30804502]; RNF2 (BioGRID) [PMID 21596310, 24457600, 30804502]; RNF20 (BioGRID) [PMID 21443952, 30804502]; RNF208 (BioGRID) [PMID 31862882]; RNF4 (BioGRID) [PMID 29180619, 32521226]; RNF40 (BioGRID) [PMID 30804502]; RNF8 (BioGRID) [PMID 35831895]; RNGTT (BIND) [PMID 15688035]; RNLS (IntAct) [PMID 30456273]; RNPS1 (BioGRID) [PMID 30804502]; RO60 (BioGRID) [PMID 22863883]; RPA1 (BioGRID) [PMID 27248496, 30804502]; RPA2 (BioGRID) [PMID 27248496, 30804502]; RPA3 (BioGRID) [PMID 27248496, 30804502]; RPL10 (BioGRID) [PMID 30804502]; RPL10A (BioGRID) [PMID 30804502].
H4C1 interacts with RPL11 (BioGRID) [PMID 30804502]; RPL12 (BioGRID) [PMID 30804502]; RPL13 (BioGRID) [PMID 30804502]; RPL13A (BioGRID) [PMID 30804502]; RPL14 (BioGRID) [PMID 30804502]; RPL15 (BioGRID) [PMID 30804502]; RPL17 (BioGRID) [PMID 30804502]; RPL18 (BioGRID) [PMID 30804502]; RPL18A (BioGRID) [PMID 30804502]; RPL19 (BioGRID) [PMID 30804502]; RPL21 (BioGRID) [PMID 30804502]; RPL22 (BioGRID) [PMID 30804502]; RPL23 (BioGRID) [PMID 30804502]; RPL23A (BIND/BioGRID) [PMID 15688037, 30804502]; RPL24 (BioGRID) [PMID 22863883, 30804502]; RPL26 (BioGRID) [PMID 30804502]; RPL27 (BioGRID) [PMID 30804502]; RPL27A (BioGRID) [PMID 30804502]; RPL28 (BioGRID) [PMID 30804502]; RPL29 (BioGRID) [PMID 30804502]; RPL3 (BioGRID) [PMID 30804502]; RPL31 (BioGRID) [PMID 30804502]; RPL32 (BioGRID) [PMID 30804502]; RPL34 (BioGRID) [PMID 30804502]; RPL35 (BioGRID) [PMID 30804502].
H4C1 interacts with RPL35A (BioGRID) [PMID 30804502]; RPL36 (BioGRID) [PMID 30804502]; RPL36A (BioGRID) [PMID 30804502]; RPL38 (BioGRID) [PMID 30804502]; RPL39 (BIND) [PMID 15688035]; RPL4 (BioGRID) [PMID 30804502]; RPL5 (BioGRID) [PMID 30804502]; RPL6 (BioGRID) [PMID 30598506, 30804502]; RPL7 (BioGRID) [PMID 30804502]; RPL7A (BioGRID) [PMID 30804502]; RPL7L1 (BioGRID) [PMID 30804502]; RPL8 (BioGRID) [PMID 30804502]; RPLP1 (BioGRID) [PMID 30804502]; RPLP2 (BioGRID) [PMID 30804502]; RPN1 (BioGRID) [PMID 30804502]; RPN2 (BioGRID) [PMID 30804502, 34079125]; RPP38 (BioGRID) [PMID 30804502]; RPRD1B (BioGRID) [PMID 27248496, 30804502]; RPRD2 (BioGRID) [PMID 30804502]; RPS10 (BioGRID) [PMID 30804502]; RPS11 (BioGRID) [PMID 30804502]; RPS12 (BioGRID) [PMID 30804502]; RPS13 (BioGRID) [PMID 30804502]; RPS14 (BioGRID) [PMID 30804502]; RPS15 (BioGRID) [PMID 33961781].
H4C1 interacts with RPS16 (DIP) [PMID 26751069]; RPS17 (BioGRID) [PMID 30804502]; RPS18 (BioGRID) [PMID 30804502]; RPS19 (BioGRID) [PMID 30804502]; RPS2 (BioGRID) [PMID 30804502]; RPS20 (BioGRID) [PMID 30804502]; RPS23 (BioGRID) [PMID 30804502]; RPS25 (BioGRID) [PMID 30804502]; RPS27A (IntAct/BioGRID) [PMID 24502978, 30021884, 30804502]; RPS28 (BioGRID) [PMID 30804502]; RPS3A (IntAct/BioGRID) [PMID 30021884, 30804502]; RPS4X (BioGRID) [PMID 30804502]; RPS5 (BioGRID) [PMID 30804502]; RPS6 (BioGRID) [PMID 30804502]; RPS6KA3 (IntAct/BioGRID) [PMID 31980649]; RPS6KA5 (BioGRID) [PMID 15010469]; RPS7 (BioGRID) [PMID 30804502]; RPS8 (BioGRID) [PMID 30804502]; RRBP1 (BioGRID) [PMID 27248496, 30804502]; RREB1 (BioGRID) [PMID 30804502]; RRM2B (BIND) [PMID 15765097]; RRP1 (BioGRID) [PMID 27248496, 30804502]; RRP12 (BioGRID) [PMID 27248496, 30804502]; RRP15 (BioGRID) [PMID 30804502]; RRP1B (IntAct/BioGRID) [PMID 19710015, 30804502].
H4C1 interacts with RRP7A (BioGRID) [PMID 30804502]; RRP8 (BioGRID) [PMID 30804502]; RRP9 (BioGRID) [PMID 30804502]; RSF1 (BioGRID) [PMID 28855339, 35831314]; RSL1D1 (BioGRID) [PMID 30804502]; RSL24D1 (BioGRID) [PMID 30804502]; RSRC1 (BioGRID) [PMID 30804502]; RTCB (BioGRID) [PMID 27248496, 30804502]; RTN1 (BioGRID) [PMID 33961781]; RTRAF (BioGRID) [PMID 27248496]; RUFY1 (BioGRID) [PMID 36282215]; RUNX1 (BioGRID) [PMID 30804502]; RUVBL1 (IntAct/BioGRID) [PMID 24463511, 29643506, 30804502]; RUVBL2 (IntAct/BioGRID) [PMID 24463511, 29643506, 30804502, 35271311]; RYBP (BioGRID) [PMID 30804502]; SAFB (BioGRID) [PMID 30804502]; SAFB2 (BioGRID) [PMID 30804502]; SAMD1 (BioGRID) [PMID 30804502]; SAMD4A (BioGRID) [PMID 30804502]; SAP130 (BioGRID) [PMID 30804502]; SAP18 (BioGRID) [PMID 30804502]; SAP30 (BioGRID) [PMID 30804502]; SAP30BP (BioGRID) [PMID 30804502]; SAP30L (BioGRID) [PMID 30804502]; SAR1A (BioGRID) [PMID 35844135].
H4C1 interacts with SART1 (BioGRID) [PMID 30804502]; SCAF1 (BioGRID) [PMID 30804502]; SCAF11 (BioGRID) [PMID 30804502]; SCAF4 (BioGRID) [PMID 30804502]; SCARA5 (BIND) [PMID 15765097]; SCD (BioGRID) [PMID 30804502]; SCHIP1 (BIND) [PMID 15688037]; SCML2 (BioGRID) [PMID 27248496, 30804502]; SDCBP (BioGRID) [PMID 30804502]; SEC22B (BioGRID) [PMID 30804502]; SEC23A (BioGRID) [PMID 22863883]; SEC24C (BioGRID) [PMID 27248496]; SEC61B (BioGRID) [PMID 30804502]; SEC63 (BIND) [PMID 15688035]; SEH1L (BioGRID) [PMID 30804502]; SENP2 (BioGRID) [PMID 29969578]; SENP3 (BioGRID) [PMID 30804502]; SEPTIN7 (BioGRID) [PMID 27248496]; SET (BioGRID) [PMID 11163245]; SETD1A (BioGRID) [PMID 27248496]; SETD2 (BioGRID) [PMID 30804502]; SETD7 (BioGRID) [PMID 11779497, 15525938]; SETDB1 (IntAct/BioGRID) [PMID 11959841, 32814053]; SETX (BioGRID) [PMID 30804502]; SF1 (BioGRID) [PMID 22863883, 30804502].
H4C1 interacts with SF3A1 (BioGRID) [PMID 30804502]; SF3A2 (BioGRID) [PMID 30804502]; SF3A3 (BioGRID) [PMID 30804502]; SF3B1 (BioGRID) [PMID 30804502]; SF3B2 (BioGRID) [PMID 30804502]; SF3B3 (IntAct/BioGRID) [PMID 24502978, 30804502]; SF3B4 (BioGRID) [PMID 30804502]; SF3B5 (BioGRID) [PMID 30804502]; SFMBT1 (IntAct/BioGRID) [PMID 17599839, 30804502]; SFPQ (BioGRID) [PMID 30804502]; SFSWAP (BioGRID) [PMID 30804502]; SGF29 (BioGRID) [PMID 30804502]; SGK1 (BIND) [PMID 15688035]; SHANK1 (IntAct/BioGRID) [PMID 30021884]; SHMT1 (BioGRID) [PMID 22863883]; SHPRH (IntAct/BioGRID) [PMID 28514442, 31434570, 33961781]; SHQ1 (BIND) [PMID 15688037]; SIAH1 (IntAct/BioGRID) [PMID 25416956]; SIN3A (BioGRID) [PMID 27248496, 30804502]; SIN3B (BioGRID) [PMID 30804502]; SINHCAF (BioGRID) [PMID 22865885, 30804502]; SIRT1 (BIND) [PMID 15469825]; SIRT2 (IntAct) [PMID 21081649]; SIRT3 (BioGRID) [PMID 31108370]; SIRT6 (BioGRID) [PMID 33961781, 34244565].
H4C1 interacts with SIRT7 (BioGRID) [PMID 16618798, 30804502]; SIX2 (BioGRID) [PMID 30804502]; SIX4 (BioGRID) [PMID 30804502]; SKI (BioGRID) [PMID 30804502]; SKIL (BioGRID) [PMID 30804502]; SKOR1 (IntAct) [PMID 24502978]; SKP1 (BioGRID) [PMID 27248496, 30804502]; SLC16A11 (IntAct) [PMID 28666119]; SLC25A3 (BioGRID) [PMID 30804502]; SLC25A4 (BioGRID) [PMID 30804502]; SLC25A5 (IntAct/BioGRID) [PMID 24502978, 30804502]; SLC25A6 (BioGRID) [PMID 30804502]; SLC27A2 (BioGRID) [PMID 30804502]; SLC27A4 (BioGRID) [PMID 30804502]; SLC37A1 (BIND) [PMID 15345777]; SLC7A5 (BioGRID) [PMID 30804502]; SLF1 (BioGRID) [PMID 30804502]; SLF2 (BioGRID) [PMID 30804502]; SLFN11 (BioGRID) [PMID 33536335]; SLFN5 (BioGRID) [PMID 30804502]; SLTM (BioGRID) [PMID 30804502]; SLX9 (BioGRID) [PMID 30804502]; SMAD4 (BioGRID) [PMID 30804502]; SMARCA4 (BioGRID) [PMID 17274598, 30804502]; SMARCA5 (IntAct/BioGRID) [PMID 11691835, 16917504, 27248496, 30804502].
H4C1 interacts with SMARCB1 (IntAct/BioGRID) [PMID 27248496, 30804502, 31759698]; SMARCC1 (BioGRID) [PMID 30804502]; SMARCD1 (BioGRID) [PMID 27248496]; SMARCE1 (BioGRID) [PMID 30804502]; SMC1A (BioGRID) [PMID 30804502]; SMC2 (BioGRID) [PMID 30804502]; SMC4 (BioGRID) [PMID 27248496]; SMCHD1 (BioGRID) [PMID 27248496, 30804502]; SMN1 (BioGRID) [PMID 19928837, 30804502]; SMN2 (BioGRID) [PMID 19928837, 30804502]; SMNDC1 (BioGRID) [PMID 30804502]; SMU1 (BioGRID) [PMID 30804502]; SMYD3 (IntAct/BioGRID) [PMID 24981860]; SNIP1 (BioGRID) [PMID 30804502]; SNRNP200 (BioGRID) [PMID 30804502]; SNRNP27 (BioGRID) [PMID 30804502]; SNRNP40 (BioGRID) [PMID 30804502, 37689310]; SNRNP70 (BioGRID) [PMID 30804502]; SNRPA (BioGRID) [PMID 30804502]; SNRPA1 (BioGRID) [PMID 30804502]; SNRPB2 (BioGRID) [PMID 30804502]; SNRPC (BioGRID) [PMID 30804502]; SNRPD1 (BioGRID) [PMID 30804502]; SNRPD2 (BioGRID) [PMID 30804502]; SNRPD3 (BioGRID) [PMID 27248496, 30804502].
H4C1 interacts with SNRPE (BioGRID) [PMID 30804502]; SNRPF (BIND/BioGRID) [PMID 15616580, 30804502]; SNRPG (BioGRID) [PMID 30804502]; SNRPN (BioGRID) [PMID 27248496, 30804502]; SNU13 (BioGRID) [PMID 30804502]; SNW1 (BioGRID) [PMID 30804502]; SNX3 (BIND) [PMID 15688035]; SOAT1 (BioGRID) [PMID 30804502]; SOAT2 (BIND) [PMID 15616580]; SOD1 (BIND) [PMID 15345777]; SON (BioGRID) [PMID 30804502]; SP1 (BIND/BioGRID) [PMID 15616580, 30804502]; SP110 (BioGRID) [PMID 30804502]; SP2 (BioGRID) [PMID 30804502]; SPCS2 (BioGRID) [PMID 30804502]; SPDL1 (BioGRID) [PMID 30258100]; SPEN (BioGRID) [PMID 30804502]; SPHK1 (IntAct) [PMID 24759103]; SPOP (BioGRID) [PMID 32905556]; SPRTN (BioGRID) [PMID 33567341]; SPTA1 (BioGRID) [PMID 30804502]; SPTAN1 (BioGRID) [PMID 27248496]; SPTBN1 (BioGRID) [PMID 27248496]; SPTY2D1 (BioGRID) [PMID 30804502, 33961781]; SQOR (BioGRID) [PMID 30804502].
H4C1 interacts with SRBD1 (BioGRID) [PMID 30804502]; SRC (BioGRID) [PMID 33961781]; SRCAP (IntAct/BioGRID) [PMID 24463511, 27248496, 30804502]; SREBF1 (BioGRID) [PMID 30804502]; SRFBP1 (BioGRID) [PMID 30804502]; SRP14 (BioGRID) [PMID 30804502]; SRP72 (BioGRID) [PMID 27248496]; SRP9 (BioGRID) [PMID 30804502]; SRPRA (BioGRID) [PMID 30804502]; SRPRB (BioGRID) [PMID 30804502]; SRRM1 (BioGRID) [PMID 30804502]; SRRM2 (BioGRID) [PMID 30804502]; SRRT (BioGRID) [PMID 30804502]; SRSF1 (BioGRID) [PMID 30804502]; SRSF10 (BioGRID) [PMID 30804502]; SRSF11 (BioGRID) [PMID 30804502]; SRSF2 (BioGRID) [PMID 30804502]; SRSF3 (BioGRID) [PMID 30804502]; SRSF4 (BioGRID) [PMID 30804502]; SRSF5 (BioGRID) [PMID 30804502]; SRSF6 (BioGRID) [PMID 30804502]; SRSF7 (BioGRID) [PMID 30804502]; SRSF8 (BioGRID) [PMID 30804502]; SRSF9 (BioGRID) [PMID 30804502]; SS18L2 (BioGRID) [PMID 30804502].
H4C1 interacts with SSB (BioGRID) [PMID 27248496, 35831314]; SSBP1 (IntAct/BioGRID) [PMID 22453275, 27248496]; SSR1 (BioGRID) [PMID 34079125]; SSR3 (BIND/BioGRID) [PMID 15688037, 30804502]; SSRP1 (IntAct/BioGRID) [PMID 21969370, 24463511, 28514442, 30804502, 33961781, 35271311 and 1 more]; STAG2 (BioGRID) [PMID 27248496, 30804502]; STAR (BIND) [PMID 15765097]; STAU1 (BioGRID) [PMID 30948266]; STEEP1 (BioGRID) [PMID 30804502]; STOM (BioGRID) [PMID 30804502]; STT3B (BioGRID) [PMID 30804502]; SUB1 (BioGRID) [PMID 30804502]; SUCO (IntAct/BioGRID) [PMID 30021884]; SUDS3 (BioGRID) [PMID 30804502]; SUMO1 (BioGRID) [PMID 30804502]; SUMO3 (BioGRID) [PMID 30804502]; SUN2 (BioGRID) [PMID 30804502]; SUPT16H (IntAct/BioGRID) [PMID 24463511, 27248496, 28514442, 30804502, 33961781, 35320725 and 1 more]; SUPT20H (BioGRID) [PMID 30804502]; SUPT3H (BioGRID) [PMID 30804502]; SUPT5H (BioGRID) [PMID 30804502]; SUPT6H (BioGRID) [PMID 30804502]; SUPT7L (BioGRID) [PMID 30804502]; SURF6 (BioGRID) [PMID 30804502]; SUZ12 (BioGRID) [PMID 24457600, 27248496, 30804502].
H4C1 interacts with SVIL (IntAct/BioGRID) [PMID 30021884]; SYDE2 (IntAct/BioGRID) [PMID 30021884]; SYF2 (BioGRID) [PMID 30804502]; SYMPK (BioGRID) [PMID 30804502]; SYNCRIP (BioGRID) [PMID 27248496, 30804502]; SYNE3 (BioGRID) [PMID 34079125]; SYNJ1 (BIND) [PMID 15345777]; TADA2A (BioGRID) [PMID 30804502]; TADA2B (BioGRID) [PMID 30804502]; TADA3 (BIND/BioGRID) [PMID 15688037, 30804502]; TAF1 (BioGRID) [PMID 14731392, 20393127, 27248496, 34056863]; TAF10 (BioGRID) [PMID 30804502]; TAF12 (DIP/BioGRID) [PMID 8598932, 30804502]; TAF15 (BioGRID) [PMID 8598932, 30804502]; TAF1A (BioGRID) [PMID 11163245, 15136563]; TAF1B (BioGRID) [PMID 15136563, 17179179]; TAF1C (BioGRID) [PMID 30804502]; TAF1L (BioGRID) [PMID 30804502]; TAF3 (BioGRID) [PMID 17884155]; TAF4 (BioGRID) [PMID 30804502]; TAF5 (BioGRID) [PMID 27248496, 30804502]; TAF5L (BioGRID) [PMID 30804502]; TAF6 (BioGRID) [PMID 27248496, 30804502]; TAF6L (BioGRID) [PMID 30804502]; TAF7 (BioGRID) [PMID 30804502].
H4C1 interacts with TAF9 (DIP/BioGRID) [PMID 8598932, 30804502]; TAF9B (BioGRID) [PMID 30804502]; TAPBP (BioGRID) [PMID 30804502]; TARDBP (BioGRID) [PMID 30804502]; TASOR (BioGRID) [PMID 30804502]; TBC1D1 (BIND) [PMID 15616580]; TBC1D10B (BioGRID) [PMID 27248496]; TBCD (IntAct/BioGRID) [PMID 30021884]; TBK1 (BioGRID) [PMID 37506885]; TBL1X (BIND/BioGRID) [PMID 12628926, 15601853, 30804502]; TBL1XR1 (BIND/BioGRID) [PMID 12628926, 30804502]; TBL2 (BioGRID) [PMID 30804502]; TBL3 (BioGRID) [PMID 30804502]; TBRG1 (BioGRID) [PMID 30804502]; TBX3 (BIND/BioGRID) [PMID 15616580, 30804502]; TBX5 (BioGRID) [PMID 35182466]; TCERG1 (BioGRID) [PMID 30804502]; TCF19 (BioGRID) [PMID 29042441]; TCF20 (BioGRID) [PMID 27248496, 30804502]; TCF3 (BioGRID) [PMID 30804502]; TCF7L2 (BioGRID) [PMID 30804502]; TCOF1 (BioGRID) [PMID 30804502]; TEAD1 (BioGRID) [PMID 30804502]; TEAD3 (BioGRID) [PMID 30804502]; TECR (BioGRID) [PMID 30804502].
H4C1 interacts with TERF1 (BioGRID) [PMID 30804502]; TERF2 (BioGRID) [PMID 30804502]; TERF2IP (IntAct/BioGRID) [PMID 21044950, 30804502]; TET3 (BioGRID) [PMID 30804502]; TEX101 (IntAct/BioGRID) [PMID 30097533]; TFAM (IntAct/BioGRID) [PMID 22453275, 30804502]; TFAP2A (BioGRID) [PMID 30804502]; TFAP2C (BioGRID) [PMID 30804502]; TFAP2D (BioGRID) [PMID 30804502]; TFAP4 (BioGRID) [PMID 30804502]; TFCP2 (BioGRID) [PMID 30804502, 31501420]; TFE3 (BioGRID) [PMID 30804502]; TFEB (BIND/BioGRID) [PMID 15688035, 30804502]; TFF1 (BIND) [PMID 15019994, 15345777]; TFIP11 (BioGRID) [PMID 30804502]; TFPT (BioGRID) [PMID 30804502]; TGFBR2 (BIND/IntAct) [PMID 15688037, 19088080]; TGOLN2 (BioGRID) [PMID 35696571]; THAP1 (BioGRID) [PMID 30804502]; THAP4 (BioGRID) [PMID 30804502]; THAP7 (BioGRID) [PMID 15561719]; THBS3 (BIND) [PMID 15765097]; THEM6 (BioGRID) [PMID 30804502]; THOC1 (BioGRID) [PMID 30804502]; THOC2 (BioGRID) [PMID 30804502].
H4C1 interacts with THOC3 (BioGRID) [PMID 30804502]; THOC5 (BioGRID) [PMID 30804502]; THOC6 (BioGRID) [PMID 30804502]; THOC7 (BioGRID) [PMID 30804502]; THRAP3 (BioGRID) [PMID 30804502]; TICRR (BioGRID) [PMID 30804502]; TIGD2 (BioGRID) [PMID 30804502]; TIGD5 (BioGRID) [PMID 30804502]; TIMM13 (BioGRID) [PMID 27248496, 30804502]; TIMM50 (BioGRID) [PMID 30804502]; TIMM8A (BioGRID) [PMID 30804502]; TIMM8B (BioGRID) [PMID 30804502]; TIMM9 (BioGRID) [PMID 30804502]; TINF2 (BioGRID) [PMID 30804502]; TJP1 (BioGRID) [PMID 27248496]; TKT (BioGRID) [PMID 27248496]; TLE1 (IntAct) [PMID 24596249]; TLE3 (BioGRID) [PMID 28689657]; TLX3 (BioGRID) [PMID 30804502]; TM4SF4 (BIND) [PMID 15688037]; TMA16 (BioGRID) [PMID 30804502]; TMEM109 (BioGRID) [PMID 30804502]; TMEM201 (BioGRID) [PMID 30804502]; TMEM209 (BioGRID) [PMID 30804502]; TMEM214 (BioGRID) [PMID 30804502].
H4C1 interacts with TMEM237 (BioGRID) [PMID 30804502]; TMEM33 (BioGRID) [PMID 30804502]; TMEM41B (BioGRID) [PMID 30804502]; TMEM50B (BIND) [PMID 15345777]; TMF1 (IntAct) [PMID 24502978]; TMOD1 (BioGRID) [PMID 33961781]; TMPO (BioGRID) [PMID 28902428, 30804502]; TMTC3 (BioGRID) [PMID 30804502]; TNF (BIND) [PMID 15688035]; TNFAIP3 (BIND) [PMID 15688035]; TNFRSF10B (BIND) [PMID 15765097]; TNFRSF1A (IntAct) [PMID 14743216]; TNPO2 (BioGRID) [PMID 27248496]; TOMM70 (IntAct) [PMID 36217030]; TONSL (IntAct/BioGRID) [PMID 27248496, 28514442, 30804502, 33961781]; TOP1 (BioGRID) [PMID 30804502]; TOP2A (BioGRID) [PMID 27248496, 30804502, 35271311]; TOP2B (BioGRID) [PMID 30804502]; TOP3A (BioGRID) [PMID 30804502]; TOPBP1 (BIND/BioGRID) [PMID 15688037, 24239288, 30804502]; TOR1AIP1 (BioGRID) [PMID 30804502]; TOX4 (BioGRID) [PMID 30804502]; TP53 (BioGRID) [PMID 32807901]; TP53BP1 (IntAct/DIP/BioGRID) [PMID 16415788, 17190600, 22373579, 23377543, 23760478, 25579814 and 4 more]; TP53INP1 (BIND) [PMID 15765097].
H4C1 interacts with TPT1 (IntAct) [PMID 27607350]; TPX2 (BioGRID) [PMID 30804502]; TRA2A (BioGRID) [PMID 30804502]; TRA2B (BioGRID) [PMID 30804502]; TRAM1 (BioGRID) [PMID 30804502]; TRERF1 (BIND) [PMID 15688035]; TREX1 (BIND/BioGRID) [PMID 15688037, 30804502]; TRIM23 (BioGRID) [PMID 35844135]; TRIM24 (IntAct/DIP/BioGRID) [PMID 21164480, 21531907, 31753913]; TRIM25 (IntAct) [PMID 22810585]; TRIM27 (BioGRID) [PMID 30804502]; TRIM28 (DIP/BioGRID) [PMID 21531907, 30804502, 32402252]; TRIM29 (BioGRID) [PMID 26095369, 26381412]; TRIM31 (BioGRID) [PMID 34650049]; TRIM33 (DIP) [PMID 21531907]; TRIM37 (BioGRID) [PMID 33194618]; TRIM55 (BIND) [PMID 15765097]; TRIM67 (BioGRID) [PMID 36215168]; TRIP12 (BioGRID) [PMID 27248496, 30804502]; TRIP4 (BioGRID) [PMID 27684187]; TRMT112 (BioGRID) [PMID 30804502]; TRRAP (IntAct/BioGRID) [PMID 24463511, 27248496, 30804502]; TSPYL1 (BioGRID) [PMID 27248496]; TSPYL5 (IntAct/BioGRID) [PMID 24981860, 35772497]; TTC1 (BioGRID) [PMID 22863883].
H4C1 interacts with TTF1 (BioGRID) [PMID 30804502]; TTF2 (BioGRID) [PMID 30804502]; TTN (BioGRID) [PMID 30804502]; TUBA1A (BioGRID) [PMID 30804502]; TUBA1C (BioGRID) [PMID 27248496, 35831314]; TUBA3C (IntAct/BioGRID) [PMID 28514442]; TUBA3D (IntAct) [PMID 28514442]; TUBB (BioGRID) [PMID 27248496]; TUBB2A (BioGRID) [PMID 30804502]; TUBB4B (BioGRID) [PMID 27248496, 30804502, 35831314]; TUBB8 (BioGRID) [PMID 30804502]; TUBG1 (BioGRID) [PMID 23443559, 27248496]; TWIST1 (IntAct) [PMID 21983900, 24525235]; U2AF1 (BioGRID) [PMID 27248496, 30804502]; U2AF2 (BioGRID) [PMID 27248496, 30804502]; U2SURP (BioGRID) [PMID 27248496, 30804502]; UBA1 (BioGRID) [PMID 27248496]; UBA52 (IntAct/BioGRID) [PMID 30021884]; UBB (BioGRID) [PMID 30021884]; UBC (BioGRID) [PMID 30021884]; UBE2I (BioGRID) [PMID 14578449, 30804502]; UBE2O (BioGRID) [PMID 36273042]; UBN1 (BioGRID) [PMID 30804502]; UBN2 (BioGRID) [PMID 30804502]; UBP1 (BioGRID) [PMID 30804502].
H4C1 interacts with UBQLN1 (BioGRID) [PMID 27248496]; UBQLN2 (BioGRID) [PMID 30442662]; UBQLN4 (BioGRID) [PMID 27248496, 30804502]; UBR7 (BioGRID) [PMID 30923315, 34786730]; UBTF (BioGRID) [PMID 30804502]; UCHL5 (BioGRID) [PMID 21800051, 30804502]; UFL1 (BioGRID) [PMID 32807901]; UHRF1 (BioGRID) [PMID 30804502]; UIMC1 (BioGRID) [PMID 30804502]; ULBP3 (BIND) [PMID 15688035]; UQCRH (BioGRID) [PMID 30804502]; URB1 (BIND/BioGRID) [PMID 15345777, 30804502]; URB1-AS1 (BIND) [PMID 15345777]; USF1 (BioGRID) [PMID 30804502]; USF2 (BioGRID) [PMID 30804502]; USF3 (IntAct/BioGRID) [PMID 30021884]; USP14 (BioGRID) [PMID 30425250]; USP15 (BioGRID) [PMID 31952546]; USP16 (BioGRID) [PMID 21090589]; USP18 (BioGRID) [PMID 29285303]; USP3 (BioGRID) [PMID 30804502]; USP36 (BioGRID) [PMID 30804502]; USP39 (BioGRID) [PMID 30804502]; USP42 (BioGRID) [PMID 30804502]; USP48 (BioGRID) [PMID 27248496, 33903120].
H4C1 interacts with USP7 (BioGRID) [PMID 27248496, 30804502]; UTP15 (IntAct/BioGRID) [PMID 30021884]; UTP18 (BioGRID) [PMID 30804502]; UTP20 (BioGRID) [PMID 30804502]; UTP4 (BioGRID) [PMID 30804502]; UTRN (BioGRID) [PMID 27248496]; VAMP5 (BioGRID) [PMID 30804502]; VAPA (BioGRID) [PMID 30804502, 35271311]; VAPB (BioGRID) [PMID 30804502]; VARS1 (BioGRID) [PMID 27248496]; VCAM1 (IntAct/BioGRID) [PMID 19738201, 22623428]; VCP (BioGRID) [PMID 35562734]; VCPIP1 (BioGRID) [PMID 30804502]; VEZF1 (BioGRID) [PMID 30804502]; VHL (BIND/BioGRID) [PMID 15688037, 22234250, 30804502]; VIM (BioGRID) [PMID 27248496, 30804502]; VIRMA (BioGRID) [PMID 29507755]; VKORC1 (BioGRID) [PMID 30804502]; VPS72 (IntAct/BioGRID) [PMID 24463511, 30804502]; VRK1 (BioGRID) [PMID 28927264]; VRK2 (BioGRID) [PMID 30804502]; VRK3 (BioGRID) [PMID 28927264, 30804502]; VWF (IntAct/BioGRID) [PMID 30021884]; WAC (BioGRID) [PMID 30804502]; WBP2 (BioGRID) [PMID 27578003].
H4C1 interacts with WDR18 (BioGRID) [PMID 30804502]; WDR19 (BIND) [PMID 15616580]; WDR3 (BioGRID) [PMID 30804502]; WDR33 (BioGRID) [PMID 30804502]; WDR36 (BioGRID) [PMID 30804502]; WDR4 (IntAct/DIP/BioGRID) [PMID 26751069]; WDR43 (BioGRID) [PMID 30804502]; WDR5 (BioGRID) [PMID 24360965, 30804502, 33022573]; WDR75 (BioGRID) [PMID 30804502]; WDR76 (BioGRID) [PMID 27248496, 30804502, 31353912]; WDR77 (IntAct/DIP) [PMID 20951943, 23071334, 26912361]; WDR82 (BioGRID) [PMID 27248496, 30804502]; WDR89 (BioGRID) [PMID 30804502]; WIZ (BioGRID) [PMID 27248496, 30804502, 33961781]; WNK1 (BIND) [PMID 15616580]; WRN (BioGRID) [PMID 30804502]; WRNIP1 (BIND) [PMID 15688035]; WTAP (IntAct/BioGRID) [PMID 29507755, 30804502]; WWP1 (BioGRID) [PMID 35264565]; WWP2 (BioGRID) [PMID 25071155, 31048545]; WWTR1 (BioGRID) [PMID 30804502]; XAB2 (BioGRID) [PMID 30804502]; XPC (IntAct/BioGRID) [PMID 27248496, 28514442, 30804502, 33961781]; XPO1 (BioGRID) [PMID 27248496]; XPO7 (BioGRID) [PMID 22863883].
H4C1 interacts with XRCC1 (BioGRID) [PMID 30804502]; XRCC4 (BioGRID) [PMID 35831314]; XRCC5 (IntAct/BioGRID) [PMID 24463511, 27248496, 30804502]; XRCC6 (IntAct/BioGRID) [PMID 24463511, 27248496, 30804502]; XRN2 (BioGRID) [PMID 30804502]; YAF2 (BioGRID) [PMID 30804502]; YAP1 (BioGRID) [PMID 27684187, 30804502, 31501420]; YARS1 (BioGRID) [PMID 27248496]; YBX1 (BioGRID) [PMID 27248496]; YBX3 (BioGRID) [PMID 35831314]; YEATS2 (BioGRID) [PMID 30804502]; YEATS4 (BioGRID) [PMID 30804502]; YIPF5 (BioGRID) [PMID 30804502]; YLPM1 (BioGRID) [PMID 30804502]; YTHDC1 (BioGRID) [PMID 30804502]; YWHAB (BioGRID) [PMID 27248496]; YWHAE (BioGRID) [PMID 19766566, 20462248]; YWHAG (IntAct) [PMID 32814053]; YWHAQ (BioGRID) [PMID 15161933, 20618440, 27248496]; YWHAZ (IntAct/BioGRID) [PMID 15161933, 19766566, 20618440, 27248496]; YY1 (IntAct/BioGRID) [PMID 30021884, 30804502]; ZBED4 (BioGRID) [PMID 30804502]; ZBTB14 (BioGRID) [PMID 30804502]; ZBTB17 (BioGRID) [PMID 30804502]; ZBTB20 (BioGRID) [PMID 30804502].
H4C1 interacts with ZBTB39 (BioGRID) [PMID 30804502]; ZBTB44 (BioGRID) [PMID 30804502]; ZBTB7A (BioGRID) [PMID 30804502]; ZBTB7B (BioGRID) [PMID 30804502]; ZC3H11A (BioGRID) [PMID 30804502]; ZC3H13 (BioGRID) [PMID 30804502]; ZC3H14 (BioGRID) [PMID 30804502]; ZC3H18 (IntAct/BioGRID) [PMID 29298432, 30804502]; ZC3H8 (BioGRID) [PMID 30804502]; ZC3HAV1 (BioGRID) [PMID 30804502]; ZCCHC7 (BioGRID) [PMID 30804502]; ZCCHC8 (BioGRID) [PMID 30804502]; ZFAT (BIND) [PMID 15765097]; ZFC3H1 (BioGRID) [PMID 30804502]; ZFP64 (BioGRID) [PMID 30804502]; ZFR (BioGRID) [PMID 27248496, 30804502]; ZFX (BioGRID) [PMID 30804502]; ZIC5 (BioGRID) [PMID 30804502]; ZKSCAN8 (BioGRID) [PMID 30804502]; ZMYM2 (BioGRID) [PMID 27248496, 30804502]; ZMYM3 (BioGRID) [PMID 27248496, 30804502]; ZMYM4 (BioGRID) [PMID 30804502]; ZMYND11 (BioGRID) [PMID 25593309, 35705031]; ZMYND8 (BioGRID) [PMID 25593309, 26655721, 27248496, 30804502, 31753913]; ZNF106 (BioGRID) [PMID 30804502].
H4C1 interacts with ZNF146 (BioGRID) [PMID 30804502]; ZNF148 (BioGRID) [PMID 30804502]; ZNF205 (BioGRID) [PMID 30804502]; ZNF219 (BioGRID) [PMID 30804502]; ZNF221 (BioGRID) [PMID 30804502]; ZNF276 (BioGRID) [PMID 30804502]; ZNF281 (BioGRID) [PMID 30804502]; ZNF318 (BioGRID) [PMID 30804502]; ZNF319 (BioGRID) [PMID 30804502]; ZNF326 (BioGRID) [PMID 30804502]; ZNF330 (BioGRID) [PMID 34079125]; ZNF395 (BioGRID) [PMID 30804502]; ZNF48 (BioGRID) [PMID 30804502]; ZNF512B (BioGRID) [PMID 30804502, 33961781]; ZNF598 (BioGRID) [PMID 28685749]; ZNF609 (BioGRID) [PMID 30804502]; ZNF629 (BioGRID) [PMID 30804502]; ZNF638 (BioGRID) [PMID 30804502]; ZNF644 (BioGRID) [PMID 30804502]; ZNF668 (BioGRID) [PMID 30804502]; ZNF687 (BioGRID) [PMID 30804502]; ZNF727 (BioGRID) [PMID 29104064]; ZNF740 (BioGRID) [PMID 30804502]; ZNF768 (BioGRID) [PMID 30804502]; ZNF845 (BioGRID) [PMID 30804502].
H4C1 interacts with ZNHIT1 (BioGRID) [PMID 30804502]; ZRANB1 (BioGRID) [PMID 35944360]; ZSCAN21 (BioGRID) [PMID 30804502]; ZSCAN29 (BioGRID) [PMID 30804502]; ZSCAN30 (BioGRID) [PMID 30804502]; ZSCAN5A (BioGRID) [PMID 30804502]; ZYX (BioGRID) [PMID 22863883]; ZZZ3 (BioGRID) [PMID 30804502].
H4C1 is affected by double-stranded DNA (IntAct) [PMID 14681455, 20498094, 21812398, 24311584, 26694698]; double-stranded DNA fragment (IntAct) [PMID 14681455, 18097444, 23324462].
H4C1 is in a complex with ASF1A (CORUM) [PMID 14718166, 22407294]; ASF1B (CORUM) [PMID 14718166]; CALM1 (CORUM) [PMID 16522924]; CALM2 (CORUM) [PMID 16522924]; CALM3 (CORUM) [PMID 16522924]; CALR (CORUM) [PMID 16522924]; CDAN1 (CORUM) [PMID 22407294]; CENPA (IntAct/CORUM) [PMID 14681455, 18097444, 21478274, 23324462, 27499292]; CENPB (CORUM) [PMID 27499292]; CENPC (CORUM) [PMID 27499292]; CENPH (CORUM) [PMID 27499292]; CENPI (CORUM) [PMID 27499292]; CENPL (CORUM) [PMID 27499292]; CENPN (CORUM) [PMID 27499292]; CENPT (CORUM) [PMID 27499292]; CHAF1A (CORUM) [PMID 14718166]; CHAF1B (CORUM) [PMID 14718166]; CREBBP (CORUM) [PMID 15607978]; DNTT (CORUM) [PMID 12786946]; DNTTIP2 (CORUM) [PMID 12786946]; EIF3L (CORUM) [PMID 16522924]; H2AC1 (CORUM) [PMID 27499292]; H2AC20 (CORUM) [PMID 12786946]; H2AC4 (IntAct) [PMID 14681455, 18097444, 20498094, 21812398, 23324462, 26694698]; H2AC8 (IntAct) [PMID 14681455, 18097444, 20498094, 21812398, 23324462, 26694698].
H4C1 is in a complex with H2AX (CORUM) [PMID 16522924]; H2AZ1 (IntAct) [PMID 14681455, 24311584]; H2AZ2 (IntAct) [PMID 14681455, 24311584]; H2BC11 (IntAct) [PMID 14681455, 18097444, 20498094, 21812398, 23324462, 24311584 and 1 more]; H2BC14 (CORUM) [PMID 16522924]; H2BC21 (CORUM) [PMID 12786946]; H2BC26 (CORUM) [PMID 16522924]; H2BC3 (CORUM) [PMID 16522924, 27499292]; H3-3A (CORUM) [PMID 14718166]; H3-3B (CORUM) [PMID 14718166]; H3-4 (IntAct) [PMID 14681455, 20498094]; H3C1 (IntAct/CORUM) [PMID 12786946, 14681455, 14718166, 15607978, 21812398, 22407294 and 2 more]; H3C10 (IntAct/CORUM) [PMID 12786946, 14681455, 14718166, 15607978, 21812398, 22407294 and 2 more]; H3C11 (IntAct/CORUM) [PMID 12786946, 14681455, 14718166, 15607978, 21812398, 22407294 and 2 more]; H3C12 (IntAct/CORUM) [PMID 12786946, 14681455, 14718166, 15607978, 21812398, 22407294 and 2 more]; H3C13 (IntAct) [PMID 14681455, 26694698]; H3C14 (IntAct) [PMID 14681455, 26694698]; H3C15 (IntAct) [PMID 14681455, 26694698]; H3C2 (IntAct/CORUM) [PMID 12786946, 14681455, 14718166, 15607978, 21812398, 22407294 and 2 more]; H3C3 (IntAct/CORUM) [PMID 12786946, 14681455, 14718166, 15607978, 21812398, 22407294 and 2 more]; H3C4 (IntAct/CORUM) [PMID 12786946, 14681455, 14718166, 15607978, 21812398, 22407294 and 2 more]; H3C6 (IntAct/CORUM) [PMID 12786946, 14681455, 14718166, 15607978, 21812398, 22407294 and 2 more]; H3C7 (IntAct/CORUM) [PMID 12786946, 14681455, 14718166, 15607978, 21812398, 22407294 and 2 more]; H3C8 (IntAct/CORUM) [PMID 12786946, 14681455, 14718166, 15607978, 21812398, 22407294 and 2 more]; HAT1 (CORUM) [PMID 14718166].
H4C1 is in a complex with HES1 (CORUM) [PMID 15607978]; HIRA (CORUM) [PMID 14718166]; HJURP (CORUM) [PMID 21478274, 27499292]; HNRNPR (CORUM) [PMID 16522924]; HSPA5 (CORUM) [PMID 16522924]; IPO4 (CORUM) [PMID 14718166, 22407294]; KAT2B (CORUM) [PMID 15607978]; MCM2 (CORUM) [PMID 26186914]; NASP (CORUM) [PMID 14718166]; NONO (CORUM) [PMID 15607978]; NPM1 (CORUM) [PMID 16522924]; PABPC1 (CORUM) [PMID 16522924]; PARP1 (CORUM) [PMID 15607978]; POLR2A (CORUM) [PMID 15607978]; PTCD3 (CORUM) [PMID 16522924]; RBBP4 (CORUM) [PMID 14718166]; RSF1 (CORUM) [PMID 27499292]; SRC (CORUM) [PMID 15607978]; SRSF1 (CORUM) [PMID 26186914]; SSB (CORUM) [PMID 16522924]; SSRP1 (CORUM) [PMID 16522924, 27499292]; SUPT16H (CORUM) [PMID 16522924, 27499292]; YBX3 (CORUM) [PMID 16522924].